Organism: Rattus norvegicus
Source: PathWhiz, Enrichment Map gene sets
Note: members projected from human orthologs

Genes (6):
- Cacna2d2 (calcium voltage-gated channel auxiliary subunit alpha2delta 2)
- Cacnb1 (calcium voltage-gated channel auxiliary subunit beta 1)
- Slc2a2 (solute carrier family 2 member 2)
- Sst (somatostatin)
- Cacna1a (calcium voltage-gated channel subunit alpha1 A)
- Abcc8 (ATP binding cassette subfamily C member 8)

Pathway: Pancreas Function - Delta Cell
Identifier: PW122406
